Organism: Mus musculus
Source: miEAA, NPInter mature

microRNAs (5):
mmu-miR-1224-5p, mmu-miR-6394, mmu-miR-7003-5p, mmu-miR-34c-5p, mmu-miR-6539

microRNA set: NONMMUG015112
